# Warburg Effect

Organism: Homo sapiens
Source: PathWhiz, Enrichment Map gene sets

Genes (43):
- SDHD (succinate dehydrogenase complex subunit D)
- DLST (dihydrolipoamide S-succinyltransferase)
- PGAM2 (phosphoglycerate mutase 2)
- SDHC (succinate dehydrogenase complex subunit C)
- SUCLG2 (succinate-CoA ligase GDP-forming subunit beta)
- TALDO1 (transaldolase 1)
- PGD (phosphogluconate dehydrogenase)
- SLC2A2 (solute carrier family 2 member 2)
- ALDOB (aldolase, fructose-bisphosphate B)
- GPI (glucose-6-phosphate isomerase)
- SDHB (succinate dehydrogenase complex iron sulfur subunit B)
- ACO2 (aconitase 2)
- PFKL (phosphofructokinase, liver type)
- DLAT (dihydrolipoamide S-acetyltransferase)
- PGK1 (phosphoglycerate kinase 1)
- TKT (transketolase)
- IDH3B (isocitrate dehydrogenase (NAD(+)) 3 non-catalytic subunit beta)
- G6pdx
- RPIA (ribose 5-phosphate isomerase A)
- PGLS (6-phosphogluconolactonase)
- PKM (pyruvate kinase M1/2)
- ACO1 (aconitase 1)
- PDHB (pyruvate dehydrogenase E1 subunit beta)
- IDH3G (isocitrate dehydrogenase (NAD(+)) 3 non-catalytic subunit gamma)
- IDH3A (isocitrate dehydrogenase (NAD(+)) 3 catalytic subunit alpha)
- ENO1 (enolase 1)
- PDHA1 (pyruvate dehydrogenase E1 subunit alpha 1)
- DHTKD1 (dehydrogenase E1 and transketolase domain containing 1)
- FH (fumarate hydratase)
- SLC1A3 (solute carrier family 1 member 3)
- SLC16A1 (solute carrier family 16 member 1)
- DLD (dihydrolipoamide dehydrogenase)
- GLS (glutaminase)
- PKLR (pyruvate kinase L/R)
- SUCLG1 (succinate-CoA ligase GDP/ADP-forming subunit alpha)
- MPC1 (mitochondrial pyruvate carrier 1)
- CS (citrate synthase)
- IDH1 (isocitrate dehydrogenase (NADP(+)) 1)
- MDH1 (malate dehydrogenase 1)
- GLUD1 (glutamate dehydrogenase 1)
- HK2 (hexokinase 2)
- GAPDH (glyceraldehyde-3-phosphate dehydrogenase)
- SDHA (succinate dehydrogenase complex flavoprotein subunit A)

Identifier: PW088382
